Organism: Homo sapiens
Source: Harmonizome dataset CCLE Cell Line Gene Mutation Profiles
Set type: cell line
Association: gene-cell line associations by mutation of gene in cell line
Measurement: gene mutation by hybrid capture sequencing

Genes (97):
- AAK1 (AP2 associated kinase 1)
- ADAM17 (ADAM metallopeptidase domain 17)
- ADAM28 (ADAM metallopeptidase domain 28)
- ADCK1 (aarF domain containing kinase 1)
- ADGRG4 (adhesion G protein-coupled receptor G4)
- AR (androgen receptor)
- ASTN1 (astrotactin 1)
- ATR (ATR checkpoint kinase)
- AURKC (aurora kinase C)
- AXL (AXL receptor tyrosine kinase)
- BAX (BCL2 associated X, apoptosis regulator)
- BCL9 (BCL9 transcription coactivator)
- BIRC3 (baculoviral IAP repeat containing 3)
- BLM (BLM RecQ like helicase)
- BRCA2 (BRCA2 DNA repair associated)
- BUB1B (BUB1 mitotic checkpoint serine/threonine kinase B)
- C1QTNF12 (C1q and TNF related 12)
- CDH1 (cadherin 1)
- CEP43 (centrosomal protein 43)
- CHRNA5 (cholinergic receptor nicotinic alpha 5 subunit)
- CLTCL1 (clathrin heavy chain like 1)
- COL14A1 (collagen type XIV alpha 1 chain)
- CPAMD8 (C3 and PZP like alpha-2-macroglobulin domain containing 8)
- CRYBG1 (crystallin beta-gamma domain containing 1)
- CXCL12 (C-X-C motif chemokine ligand 12)
- DACH1 (dachshund family transcription factor 1)
- DPYD (dihydropyrimidine dehydrogenase)
- DTX1 (deltex E3 ubiquitin ligase 1)
- EIF4B (eukaryotic translation initiation factor 4B)
- EPHA6 (EPH receptor A6)
- EPHA7 (EPH receptor A7)
- F8 (coagulation factor VIII)
- FBN1 (fibrillin 1)
- FGFR3 (fibroblast growth factor receptor 3)
- FLI1 (Fli-1 proto-oncogene, ETS transcription factor)
- FN1 (fibronectin 1)
- FOXP1 (forkhead box P1)
- GRIA3 (glutamate ionotropic receptor AMPA type subunit 3)
- GUCY2C (guanylate cyclase 2C)
- HIF1A (hypoxia inducible factor 1 subunit alpha)
- HIPK3 (homeodomain interacting protein kinase 3)
- HSP90B1 (heat shock protein 90 beta family member 1)
- IDH2 (isocitrate dehydrogenase (NADP(+)) 2)
- ILK (integrin linked kinase)
- ITGA7 (integrin subunit alpha 7)
- ITGB1 (integrin subunit beta 1)
- ITK (IL2 inducible T cell kinase)
- KAT6B (lysine acetyltransferase 6B)
- KLK7 (kallikrein related peptidase 7)
- LAMA1 (laminin subunit alpha 1)
- MAF (MAF bZIP transcription factor)
- MAML3 (mastermind like transcriptional coactivator 3)
- MAP2K1 (mitogen-activated protein kinase kinase 1)
- MAP3K1 (mitogen-activated protein kinase kinase kinase 1)
- MAP3K14 (mitogen-activated protein kinase kinase kinase 14)
- MCM3AP (minichromosome maintenance complex component 3 associated protein)
- MLLT6 (MLLT6, PHD finger containing)
- MSH6 (mutS homolog 6)
- MUTYH (mutY DNA glycosylase)
- MYLK (myosin light chain kinase)
- NCAM1 (neural cell adhesion molecule 1)
- NCOA3 (nuclear receptor coactivator 3)
- NIPBL (NIPBL cohesin loading factor)
- NOS3 (nitric oxide synthase 3)
- NOTCH2 (notch receptor 2)
- NPR1 (natriuretic peptide receptor 1)
- NR1H2 (nuclear receptor subfamily 1 group H member 2)
- NR3C1 (nuclear receptor subfamily 3 group C member 1)
- NUP153 (nucleoporin 153)
- PAX3 (paired box 3)
- PDGFRA (platelet derived growth factor receptor alpha)
- PGR (progesterone receptor)
- PIK3C2A (phosphatidylinositol-4-phosphate 3-kinase catalytic subunit type 2 alpha)
- PIM2 (Pim-2 proto-oncogene, serine/threonine kinase)
- PLCG2 (phospholipase C gamma 2)
- PLK3 (polo like kinase 3)
- PREX2 (phosphatidylinositol-3,4,5-trisphosphate dependent Rac exchange factor 2)
- PRKD3 (protein kinase D3)
- PRKDC (protein kinase, DNA-activated, catalytic subunit)
- RAPGEF2 (Rap guanine nucleotide exchange factor 2)
- RECQL4 (RecQ like helicase 4)
- ROBO2 (roundabout guidance receptor 2)
- RXRA (retinoid X receptor alpha)
- STAT5A (signal transducer and activator of transcription 5A)
- STK25 (serine/threonine kinase 25)
- STK31 (serine/threonine kinase 31)
- TEC (tec protein tyrosine kinase)
- TFEB (transcription factor EB)
- TGFB2 (transforming growth factor beta 2)
- TMEM123 (transmembrane protein 123)
- TP53 (tumor protein p53)
- TRIM33 (tripartite motif containing 33)
- TRPS1 (transcriptional repressor GATA binding 1)
- TTN (titin)
- UNC13C (unc-13 homolog C)
- VEGFC (vascular endothelial growth factor C)
- XPO4 (exportin 4)

Gene set: SNU5
